Neuroma
Homo sapiens, Human Phenotype Ontology gene annotations

A tumor made up of nerve cells and nerve fibers.

Identifier: HP:0030430
Synonyms: Nerve tumor; Nerve tumour; Pinched nerve
Parent terms: is a Neoplasm of the peripheral nervous system
Child terms with annotated genes: Multiple mucosal neuromas (2)

Genes with this phenotype in their diseases (5):
- PIK3CA (phosphatidylinositol-4,5-bisphosphate 3-kinase catalytic subunit alpha): Familial cerebral cavernous malformation (ORPHA:221061, frequent)
- KRIT1 (KRIT1 ankyrin repeat containing): Familial cerebral cavernous malformation (ORPHA:221061, frequent)
- NF2 (NF2, moesin-ezrin-radixin like (MERLIN) tumor suppressor): Full NF2-related schwannomatosis (ORPHA:637, very frequent)
- CCM2 (CCM2 scaffold protein): Familial cerebral cavernous malformation (ORPHA:221061, frequent)
- PDCD10 (programmed cell death 10): Familial cerebral cavernous malformation (ORPHA:221061, frequent)

Further genes annotated to more specific terms (1):
- NF1 (neurofibromin 1)
